# Epithelial cell, Breast, Breast Cancer

Organism: Homo sapiens
Source: CellMarker 2.0
Tissue: Breast
Condition: Breast Cancer

Marker genes (13):
- E-Cadherin: experiment (PMID 33530981)
- SDC1 (syndecan 1): experiment (PMID 30814494)
- OCLN (occludin): experiment (PMID 30814494, 32034145)
- ALDH1A3 (aldehyde dehydrogenase 1 family member A3): experiment (PMID 31092822)
- CLDN12 (claudin 12): experiment (PMID 30705280)
- CDH1 (cadherin 1): experiment (PMID 30705280, 30814494, 31092822, 32034145, 34815798)
- TJP1 (tight junction protein 1): reported as ZO-1; experiment (PMID 33742123)
- ZEB1 (zinc finger E-box binding homeobox 1): experiment (PMID 30705280)
- KRT8 (keratin 8): experiment (PMID 31092822)
- EPCAM (epithelial cell adhesion molecule): experiment (PMID 30814494, 31092822, 31964880, 32034145, 34493872, 34815798, 34974522)
- KRT18 (keratin 18): experiment (PMID 31092822)
- CXADR (CXADR cell adhesion molecule): experiment (PMID 30705280)
- E-cadherin: experiment (PMID 33742123, 34696797)

Cell Ontology: CL:0000066
Papers: TBL1 is required for the mesenchymal phenotype of transformed breast cancer cells. Cell death & disease 2019 (PMID 30705280) | EMT is associated with an epigenetic signature of ECM remodeling genes. Cell death & disease 2019 (PMID 30814494) | Hydro-Seq enables contamination-free high-throughput single-cell RNA-sequencing for circulating tumor cells. Nature communications 2019 (PMID 31092822) | Cancer-associated fibroblast heterogeneity in axillary lymph nodes drives metastases in breast cancer through complementary mechanisms. Nature communications 2020 (PMID 31964880) | C/EBPɑ is crucial determinant of epithelial maintenance by preventing epithelial-to-mesenchymal transition. Nature communications 2020 (PMID 32034145) | CircNR3C2 promotes HRD1-mediated tumor-suppressive effect via sponging miR-513a-3p in triple-negative breast cancer. Molecular cancer 2021 (PMID 33530981) | Isolating and targeting the real-time plasticity and malignant properties of epithelial-mesenchymal transition in cancer. Oncogene 2021 (PMID 33742123) | A single-cell and spatially resolved atlas of human breast cancers. Nature genetics 2021 (PMID 34493872)
